Organism: Homo sapiens
Source: Harmonizome dataset GO Biological Process Annotations 2015
Set type: biological process

Genes (44):
- IL6 (interleukin 6)
- PLA2G4F (phospholipase A2 group IVF)
- ACTR3 (actin related protein 3)
- HID1 (HID1 domain containing)
- CCR4 (C-C motif chemokine receptor 4)
- CASP9 (caspase 9)
- CYP17A1 (cytochrome P450 family 17 subfamily A member 1)
- CYP1A1 (cytochrome P450 family 1 subfamily A member 1)
- CYP11A1 (cytochrome P450 family 11 subfamily A member 1)
- CRIP1 (cysteine rich protein 1)
- PPP2CB (protein phosphatase 2 catalytic subunit beta)
- ALPL (alkaline phosphatase, biomineralization associated)
- CIITA (class II major histocompatibility complex transactivator)
- HYAL2 (hyaluronidase 2)
- SLC1A3 (solute carrier family 1 member 3)
- UROS (uroporphyrinogen III synthase)
- ENDOG (endonuclease G)
- UQCRFS1 (ubiquinol-cytochrome c reductase, Rieske iron-sulfur polypeptide 1)
- HYAL1 (hyaluronidase 1)
- PLK1 (polo like kinase 1)
- AOC3 (amine oxidase copper containing 3)
- MEF2C (myocyte enhancer factor 2C)
- AOC1 (amine oxidase copper containing 1)
- ADRB3 (adrenoceptor beta 3)
- MYDGF (myeloid derived growth factor)
- ID1 (inhibitor of DNA binding 1)
- SLC9A1 (solute carrier family 9 member A1)
- SOD1 (superoxide dismutase 1)
- CDKN1B (cyclin dependent kinase inhibitor 1B)
- TP53 (tumor protein p53)
- JAK2 (Janus kinase 2)
- XBP1 (X-box binding protein 1)
- HYAL3 (hyaluronidase 3)
- CASP8 (caspase 8)
- EGR1 (early growth response 1)
- ZC3H8 (zinc finger CCCH-type containing 8)
- MDM2 (MDM2 proto-oncogene)
- PLA2G4A (phospholipase A2 group IVA)
- STAR (steroidogenic acute regulatory protein)
- RSRC1 (arginine and serine rich coiled-coil 1)
- CCL2 (C-C motif chemokine ligand 2)
- CYB5R4 (cytochrome b5 reductase 4)
- HSPA5 (heat shock protein family A (Hsp70) member 5)
- JAK1 (Janus kinase 1)

Gene set: response to antibiotic
Any process that results in a change in state or activity of a cell or an organism (in terms of movement, secretion, enzyme production, gene expression, etc.) as a result of an antibiotic stimulus. An antibiotic is a chemical substance produced by a microorganism which has the capacity to inhibit the growth of or to kill other microorganisms. (Gene Ontology, GO_0046677)
Link: http://amigo.geneontology.org/amigo/term/GO:0046677
